# GCN2-mediated signaling

Organism: Xenopus tropicalis
Source: Gene Ontology annotations
Aspect: biological process
Evidence codes: IBA biological aspect of ancestor; IEA electronic annotation; ISS sequence or structural similarity

A series of reactions in which a signal is passed on to downstream proteins within the cell via GCN2 (also known as EIF2AK4), an intracellular protein kinase that is activated by stress signals, such as amino acid starvation.

Genes annotated directly (3):
- impact-B: involved in, IBA
- eif2ak4 (eukaryotic translation initiation factor 2 alpha kinase 4): acts upstream of or within, IEA
- impact (impact RWD domain protein): acts upstream of or within, ISS | involved in, IBA

Identifier: GO:0140469
Synonyms: EIF2AK4-mediated signaling
Parent terms: is a integrated stress response signaling
